Transcription factor: FOXP3 (forkhead box P3)
Species: Homo sapiens
Database: ChEA3 tissue library, colon
Content: genes co-expressed with the factor in samples of this tissue

Co-expressed genes (300):
SH2D1A, CTLA4, CD74, KLHDC7B, BATF, GZMK, IGKV2D-28, CYTIP, PSMB9, C1orf162, IGKV4-1, IGFLR1, TRAV2, UBASH3A, ETV7, EBI3, XXBAC-BPG246D15.9, IGLV2-11, TRAV27, PML, CARD16, TRBV7-2, TRBV15, HCST, PTPN7,
IGLV2-8, DTHD1, IGHV3-43, IFITM3, CEBPB, CXCL16, IL3RA, SIRPG, IGLV7-46, EAF2, FASLG, CARINH, SPOCK2, IGHV3-13, AD000671.6, COL23A1, IFI35, TRAF1, TRBV5-1, IGHV1-2, CYTH1, CASP1, LAG3, TICAM2, TRAV26-1,
CIMAP1B, IGHV3-66, AC241585.1, KCNA3, MAGEH1, PSMB8, IGHV4-34, CLEC1A, TRABD, RP11-302M6.4, BANK1, TRAV8-6, TPST2, UBE2L6, IFFO1, RP11-497H16.7, IGKV2-24, TRBV6-5, IGLV4-69, CD200, CMTM7, ZBP1, IGHV3-15, CXCR3, IGHV1-18,
IFITM1, PARP3, CD5, IGHV3-49, IGHV4-28, PHF11, VAMP5, FXYD5, IGLV7-43, NRROS, USF1, C1R, LTA, P2RY10, TRAV38-2DV8, CCN4, IGHV3-74, TPP1, POU2AF1, FERMT3, ELL, TMEM26, CD40, IGLV1-44, RBP5,
CD28, IGLV1-40, STAC3, GGT5, IGLV3-19, P2RY6, GRB2, C19orf53, TAPBP, CCL17, TRAV17, STX5, CCL19, COPE, CCR10, PLPP5, UBE2L5, IGHV1-69-2, SLC31A2, AC011513.3, OST4, BLVRA, C1QC, TRAV19, IGHV4-31,
SLC29A3, CTB-133G6.1, FKBP2, IGKV1-39, TRBV28, ABHD8, IL22, PCED1B, RNASE6, IRF9, FCER1G, RNF144B, TNFRSF13B, FAM110A, NFKBID, MIF4GD, SNX20, RP11-61L23.2, IGHV1-24, IGLV5-45, BRK1, PLA2G2A, UBE2E2, RNF122, DNAJC15,
SNURF, HBA1, CDK2AP2, GMIP, BAK1, PLD4, TMEM204, DAD1, DOK1, C2CD4A, AC245100.1, TMED5, CYP7B1, STARD5, C14orf119, ADPRH, DENND2D, TNF, IGLV3-9, ST6GALNAC4, IGKV2D-30, CD180, CEACAM21, SYVN1, IFIH1,
TIPE2, HCG4P5, MEI1, RBX1, NDUFA7, IGLV3-24, TIGIT, RP11-262H14.5, GNA15, CCDC159, TIGAR, RP11-196G11.1, CD27, BACC1, IGHV3-72, IGHV5-51, ZNF691, ARID5A, TMSB4XP4, CD247, NPL, SLC75A1, ABCC11, KMO, CD52,
CTD-2370N5.3, YIPF1, PFN1, SLPI, RP11-20I23.3, IGLV8-61, OLFML3, NKG7, JAK2, IGHV1-46, DTNBP1, FDCSP, HGF, RNASEK, IGKV3D-15, EXOC3L2, TRBV7-6, KXD1, CH17-212P11.8, SLFN13, GAPT, CH25H, TRIM38, NAA16, CASP5,
RNF146, FARS2, SAMSN1, GNG10, LYL1, C10orf55, PIN1, IGHV3-48, CD38, UBA7, FOLR2, GPX7, PRR16, CARD19, IGHV3-23, SMAP2, BORCS8-MEF2B, PRMT2, OXNAD1, CASP8, PIAS1, IFITM2, CXCL14, BBS1, TNFRSF1A,
MCEE, IGLV3-1, ZNF706, AIM2, TTLL4, UBXN11, TAPBPL, TRAV9-2, LAMTOR1, RABGGTA, IGLV6-57, CAPG, DHH, IGKV2D-29, RGS10, EMC4, TMEM176A, CAPZB, EHD1, CD2, TMEM175, SGSM3, GALT, TMEM176B, IGHV3-7,
ADGRF3, CTC-487M23.8, SBNO2, BIN3, TCIRG1, BID, MPV17, SLC35A4, NCF4, GNG5, PIP4K2C, ZNF606, RANBP3, CXCL10, LMF1, DOK3, DDX20, COMMD7, IGKV3-7, CCR8, TRAV29DV5, TREX1, VPREB3, ZBTB17, AUP1
